Organism: Homo sapiens
Source: Probes & Drugs

Targets (4):
- ESRRA (estrogen related receptor alpha): modulator
- ESRRB (estrogen related receptor beta): modulator
- ESRRG (estrogen related receptor gamma): modulator
- NR3C1 (nuclear receptor subfamily 3 group C member 1): agonist

Compound: Ulobetasol
